Organism: Homo sapiens
Source: Enrichr library HuBMAP ASCTplusB augmented 2022
Set type: marker genes of a cell type
Resource: https://hubmapconsortium.github.io/ccf-asct-reporter/

Genes (106):
APOBEC3H, CTLA4, NKG7, TC2N, PCED1B, KLRK1, RP11-61L23.2, TNFRSF4, CAP1, GZMK, ZNF80, FASLG, ZBED2, PRKCH, PHLDA1, RNF157, SPOCK2, SAMD3, TNFSF14, TRGV10, NLRC3, GZMB, XCL1, TMEM204, PLEKHB1,
KLRC4-KLRK1, PRKCQ, ZNF600, CD3E, CD8A, RP11-686D22.10, CXCR6, STK17B, INPP1, GZMH, JAKMIP1, ZBTB32, TRAC, PLEKHF1, PTPRC, PIP4K2A, MEI1, PORCN, PAM, SLFN12L, STAT4, MPZL3, NMUR1, FSD1, ZFYVE28,
SYTL3, ANGPTL6, TXK, CENPT, RORA, PIGV, GZMA, CD2, CST7, IPCEF1, IL2RB, PYHIN1, TGFBR3, PLAAT4, CACNB1, TMEM102, ZBP1, KIF21A, BLOC1S4, CLSTN3, PTGER2, IL18R1, RP4-742C19.12, MYBL1, C8orf58,
TNFRSF18, GNLY, OPTN, PDE4A, CD247, MATK, OTUD7A, PPP1R35, ZAP70, IL18RAP, SH2D2A, SLFN5, IFNG, COLQ, TIGIT, TOMM20P2, GBP5, PLCD1, F2R, PRF1, APBB1, EIF5A2, CCL5, IL32, GPR68,
TRAF1, CD27, ITK, RP11-1094M14.8, GPR171, CD96

Set: Cytotoxic Memory T Cell - Spleen
